Organism: Homo sapiens
Source: miEAA, NPInter precursor

microRNAs (7):
hsa-mir-1260b, hsa-mir-196a-2, hsa-mir-216b, hsa-mir-24-1, hsa-mir-320a, hsa-mir-6766, hsa-mir-6838

microRNA set: EIF4G1
